# hypertension

Organism: Xenopus laevis
Source: Alliance of Genome Resources disease annotations
Evidence codes: IEA electronic annotation

An artery disease characterized by chronic elevated blood pressure in the arteries.

Associated genes (274):
- abo.2.L: implicated via orthology, IEA based on ABO (Hsa)
- abo.3.L: implicated via orthology, IEA based on ABO (Hsa)
- abo.4.L: implicated via orthology, IEA based on ABO (Hsa)
- abop.L: implicated via orthology, IEA based on ABO (Hsa)
- ace.L: implicated via orthology, IEA based on ACE (Hsa)
- ace2.L: implicated via orthology, IEA based on ACE2 (Hsa)
- ace2.S: implicated via orthology, IEA based on ACE2 (Hsa)
- add1.L (adducin 1 L homeolog): implicated via orthology, IEA based on ADD1 (Hsa)
- add1.S: implicated via orthology, IEA based on ADD1 (Hsa)
- add2.L: implicated via orthology, IEA based on ADD2 (Hsa)
- add2.S: implicated via orthology, IEA based on ADD2 (Hsa)
- adipoq.L: marker via orthology, IEA based on ADIPOQ (Hsa)
- adipoq.S: marker via orthology, IEA based on ADIPOQ (Hsa)
- adm.L: marker via orthology, IEA based on ADM (Hsa)
- adm.S: marker via orthology, IEA based on ADM (Hsa)
- adora1.L: implicated via orthology, IEA based on ADORA1 (Hsa)
- adora1.S: implicated via orthology, IEA based on ADORA1 (Hsa)
- adora2a.L: implicated via orthology, IEA based on ADORA2A (Hsa)
- adora2a.S: implicated via orthology, IEA based on ADORA2A (Hsa)
- adra1a.L: implicated via orthology, IEA based on ADRA1A (Hsa)
- adra1a.S (adrenoceptor alpha 1A S homeolog): implicated via orthology, IEA based on ADRA1A (Hsa)
- adra2a.L: implicated via orthology, IEA based on ADRA2A (Hsa)
- adra2a.S: implicated via orthology, IEA based on ADRA2A (Hsa)
- adra2b.L: implicated via orthology, IEA based on ADRA2B (Hsa)
- adra2b.S: implicated via orthology, IEA based on ADRA2B (Hsa)
- adrb1.L: implicated via orthology, IEA based on ADRB1 (Hsa)
- adrb1.S: implicated via orthology, IEA based on ADRB1 (Hsa)
- adrb2.L (adrenoceptor beta 2 L homeolog): implicated via orthology, IEA based on ADRB2 (Hsa)
- adrb2.S: implicated via orthology, IEA based on ADRB2 (Hsa)
- agt.L: implicated via orthology, IEA based on AGT (Hsa)
- agt.S: implicated via orthology, IEA based on AGT (Hsa)
- agtr1.L: implicated via orthology, IEA based on AGTR1 (Hsa)
- agtr1.S: implicated via orthology, IEA based on AGTR1 (Hsa)
- agxt2.L: implicated via orthology, IEA based on AGXT2 (Hsa)
- agxt2.S: implicated via orthology, IEA based on AGXT2 (Hsa)
- alad.L: implicated via orthology, IEA based on ALAD (Hsa)
- alad.S: implicated via orthology, IEA based on ALAD (Hsa)
- aldh2.L: implicated via orthology, IEA based on ALDH2 (Hsa)
- angpt1.L (angiopoietin 1 L homeolog): marker via orthology, IEA based on ANGPT1 (Hsa)
- angpt1.S: marker via orthology, IEA based on ANGPT1 (Hsa)
- atp1a2.L: implicated via orthology, IEA based on ATP1A2 (Hsa)
- atp1a2.S: implicated via orthology, IEA based on ATP1A2 (Hsa)
- avpr1a.L: implicated via orthology, IEA based on AVPR1A (Hsa)
- avpr1a.S: implicated via orthology, IEA based on AVPR1A (Hsa)
- b2m.L: marker via orthology, IEA based on B2M (Hsa)
- b2m.S: marker via orthology, IEA based on B2M (Hsa)
- bche.L: marker via orthology, IEA based on BCHE (Hsa)
- bche.S: marker via orthology, IEA based on BCHE (Hsa)
- bchel.L (butyrylcholinesterase like L homeolog): marker via orthology, IEA based on BCHE (Hsa)
- bchel.S: marker via orthology, IEA based on BCHE (Hsa)
- bdkrb2.L: implicated via orthology, IEA based on BDKRB2 (Hsa)
- bdkrb2.S: implicated via orthology, IEA based on BDKRB2 (Hsa)
- bmal2.L: implicated via orthology, IEA based on BMAL2 (Hsa)
- bmal2.S: implicated via orthology, IEA based on BMAL2 (Hsa)
- brca1.L: implicated via orthology, IEA based on BRCA1 (Hsa)
- cacnb2.L: implicated via orthology, IEA based on CACNB2 (Hsa)
- cacnb2.S (calcium channel, voltage-dependent, beta 2 subunit S homeolog): implicated via orthology, IEA based on CACNB2 (Hsa)
- ccl5.L (chemokine (C-C motif) ligand 5 L homeolog): marker via orthology, IEA based on CCL5 (Hsa)
- ccl5.S: marker via orthology, IEA based on CCL5 (Hsa)
- chga.L: implicated via orthology, IEA based on CHGA (Hsa)
- chga.S: implicated via orthology, IEA based on CHGA (Hsa)
- clcnkb.L: implicated via orthology, IEA based on CLCNKB (Hsa)
- clcnkb.S: implicated via orthology, IEA based on CLCNKB (Hsa)
- clu.L: implicated via orthology, IEA based on CLU (Hsa)
- col6a3.L (collagen type VI alpha 3 chain L homeolog): implicated via orthology, IEA based on COL6A3 (Hsa)
- col6a3.S: implicated via orthology, IEA based on COL6A3 (Hsa)
- comt.2.S: implicated via orthology, IEA based on COMT (Hsa)
- comt.L: implicated via orthology, IEA based on COMT (Hsa)
- comt.S: implicated via orthology, IEA based on COMT (Hsa)
- corin.L: implicated via orthology, IEA based on CORIN (Hsa)
- corin.S: implicated via orthology, IEA based on CORIN (Hsa)
- crp.2.L: implicated via orthology, IEA based on CRP (Hsa)
- crp.2.S: implicated via orthology, IEA based on CRP (Hsa)
- crp.4.L: implicated via orthology, IEA based on CRP (Hsa)
- crp.L (C-reactive protein, pentraxin-related L homeolog): implicated via orthology, IEA based on CRP (Hsa)
- ctf1.L: marker via orthology, IEA based on CTF1 (Hsa)
- ctf1.S: marker via orthology, IEA based on CTF1 (Hsa)
- cyba.L: implicated via orthology, IEA based on CYBA (Hsa)
- cyba.S: implicated via orthology, IEA based on CYBA (Hsa)
- cyp2j2.L: implicated via orthology, IEA based on CYP2J2 (Hsa)
- cyp2r1.L: implicated via orthology, IEA based on CYP2R1 (Hsa)
- cyp2r1.S: implicated via orthology, IEA based on CYP2R1 (Hsa)
- dbh.L: implicated via orthology, IEA based on DBH (Hsa)
- dbh.S: implicated via orthology, IEA based on DBH (Hsa)
- ddah1.L: implicated via orthology, IEA based on DDAH1 (Hsa)
- ddah1.S: implicated via orthology, IEA based on DDAH1 (Hsa)
- dio2.L: implicated via orthology, IEA based on DIO2 (Hsa)
- dio2.S: implicated via orthology, IEA based on DIO2 (Hsa)
- drd1.L: implicated via orthology, IEA based on DRD1 (Hsa)
- drd1.S: implicated via orthology, IEA based on DRD1 (Hsa)
- drd2.L: implicated via orthology, IEA based on DRD2 (Hsa)
- drd2.S: implicated via orthology, IEA based on DRD2 (Hsa)
- ece1.L: implicated via orthology, IEA based on ECE1 (Hsa)
- ece1.S (endothelin converting enzyme 1 S homeolog): implicated via orthology, IEA based on ECE1 (Hsa)
- edn1.L: marker via orthology, IEA based on EDN1 (Hsa)
- edn1.S: marker via orthology, IEA based on EDN1 (Hsa)
- edn2.S: implicated via orthology, IEA based on EDN2 (Hsa)
- ednra.L: implicated via orthology, IEA based on EDNRA (Hsa)
- ednra.S: implicated via orthology, IEA based on EDNRA (Hsa)
- ephx2.L: implicated via orthology, IEA based on EPHX2 (Hsa)
- epor.L: marker via orthology, IEA based on EPOR (Hsa)
- esr2.L: implicated via orthology, IEA based on ESR2 (Hsa)
- f7.S: marker via orthology, IEA based on F7 (Hsa)
- fabp1.L (fatty acid binding protein 1 L homeolog): marker via orthology, IEA based on FABP1 (Hsa)
- fabp1.S: marker via orthology, IEA based on FABP1 (Hsa)
- fabp3.L: implicated via orthology, IEA based on FABP3 (Hsa)
- fabp3.S: implicated via orthology, IEA based on FABP3 (Hsa)
- fmo3.L: implicated via orthology, IEA based on FMO3 (Hsa)
- fmo3.S: implicated via orthology, IEA based on FMO3 (Hsa)
- fto.L: implicated via orthology, IEA based on FTO (Hsa)
- gata5.L: implicated via orthology, IEA based on GATA5 (Hsa)
- gata5.S: implicated via orthology, IEA based on GATA5 (Hsa)
- gch1.L: implicated via orthology, IEA based on GCH1 (Hsa)
- gch1.S: implicated via orthology, IEA based on GCH1 (Hsa)
- gck.L: implicated via orthology, IEA based on GCK (Hsa)
- gck.S: implicated via orthology, IEA based on GCK (Hsa)
- glcci1.L (glucocorticoid induced 1 L homeolog): implicated via orthology, IEA based on GLCCI1 (Hsa)
- glcci1.S: implicated via orthology, IEA based on GLCCI1 (Hsa)
- glce.L: implicated via orthology, IEA based on GLCE (Hsa)
- glce.S: implicated via orthology, IEA based on GLCE (Hsa)
- gnas.L: implicated via orthology, IEA based on GNAS (Hsa)
- gnas.S: implicated via orthology, IEA based on GNAS (Hsa)
- gnb3.L: implicated via orthology, IEA based on GNB3 (Hsa)
- gnb3.S: implicated via orthology, IEA based on GNB3 (Hsa)
- gpx1.L: marker via orthology, IEA based on GPX1 (Hsa)
- gpx1.S: marker via orthology, IEA based on GPX1 (Hsa)
- gpx3.L: implicated via orthology, IEA based on GPX3 (Hsa)
- gpx3.S: implicated via orthology, IEA based on GPX3 (Hsa)
- gsr.L: marker via orthology, IEA based on GSR (Hsa)
- gstm1.S: implicated via orthology, IEA based on GSTM1 (Hsa)
- gstt1.L: implicated via orthology, IEA based on GSTT1 (Hsa)
- hgf.L: implicated via orthology, IEA based on HGF (Hsa)
- hgf.S: implicated via orthology, IEA based on HGF (Hsa)
- hif1a.L: marker via orthology, IEA based on HIF1A (Hsa)
- hif1a.S: marker via orthology, IEA based on HIF1A (Hsa)
- hmox1.L: implicated via orthology, IEA based on HMOX1 (Hsa)
- hmox1.S: implicated via orthology, IEA based on HMOX1 (Hsa)
- hsd11b1.L: implicated via orthology, IEA based on HSD11B1 (Hsa)
- hsd11b1.S: implicated via orthology, IEA based on HSD11B1 (Hsa)
- hsd11b2.L: implicated via orthology, IEA based on HSD11B2 (Hsa)
- hspa8.L: marker via orthology, IEA based on HSPA8 (Hsa)
- htr2a.L (5-hydroxytryptamine (serotonin) receptor 2A, G protein-coupled L homeolog): implicated via orthology, IEA based on HTR2A (Hsa)
- htr2a.S (5-hydroxytryptamine (serotonin) receptor 2A, G protein-coupled S homeolog): implicated via orthology, IEA based on HTR2A (Hsa)
- htra1.L: implicated via orthology, IEA based on HTRA1 (Hsa)
- htra1.S: implicated via orthology, IEA based on HTRA1 (Hsa)
- igf1.L: marker via orthology, IEA based on IGF1 (Hsa)
- igf1.S: marker via orthology, IEA based on IGF1 (Hsa)
- il1b.L: marker via orthology, IEA based on IL1B (Hsa)
- il1b.S: marker via orthology, IEA based on IL1B (Hsa)
- il6.L: implicated via orthology, IEA based on IL6 (Hsa)
- il6.S: implicated via orthology, IEA based on IL6 (Hsa)
- il6r.L: marker via orthology, IEA based on IL6R (Hsa)
- il6r.S: marker via orthology, IEA based on IL6R (Hsa)
- il6st.L: marker via orthology, IEA based on IL6ST (Hsa)
- il6st.S: marker via orthology, IEA based on IL6ST (Hsa)
- inppl1a.L: implicated via orthology, IEA based on INPPL1 (Hsa)
- invs.L: implicated via orthology, IEA based on INVS (Hsa)
- invs.S: implicated via orthology, IEA based on INVS (Hsa)
- itga9.L: implicated via orthology, IEA based on ITGA9 (Hsa)
- kcna3.L: marker via orthology, IEA based on KCNA3 (Hsa)
- kcna3.S (potassium channel, voltage gated shaker related subfamily A, member 3 S homeolog): marker via orthology, IEA based on KCNA3 (Hsa)
- kcnmb1.L (potassium channel subfamily M regulatory beta subunit 1 L homeolog): implicated via orthology, IEA based on KCNMB1 (Hsa)
- kcnmb1.S: implicated via orthology, IEA based on KCNMB1 (Hsa)
- kcnn4.L: marker via orthology, IEA based on KCNN4 (Hsa)
- kcnn4.S: marker via orthology, IEA based on KCNN4 (Hsa)
- kdr.L: implicated via orthology, IEA based on KDR (Hsa)
- kdr.S: implicated via orthology, IEA based on KDR (Hsa)
- klkb1.L (kallikrein B1 L homeolog): marker via orthology, IEA based on KLKB1 (Hsa)
- lep.L: implicated via orthology, IEA based on LEP (Hsa)
- lep.S: implicated via orthology, IEA based on LEP (Hsa)
- lepr.L: implicated via orthology, IEA based on LEPR (Hsa)
- lepr.S: implicated via orthology, IEA based on LEPR (Hsa)
- lipe.L: implicated via orthology, IEA based on LIPE (Hsa)
- lipe.S: implicated via orthology, IEA based on LIPE (Hsa)
- lox.L: implicated via orthology, IEA based on LOX (Hsa)
- lox.S: implicated via orthology, IEA based on LOX (Hsa)
- lpl.L: implicated via orthology, IEA based on LPL (Hsa)
- lpl.S: implicated via orthology, IEA based on LPL (Hsa)
- lta.L: implicated via orthology, IEA based on LTA (Hsa)
- lta.S: implicated via orthology, IEA based on LTA (Hsa)
- mmp1.L: implicated via orthology, IEA based on MMP1 (Hsa)
- mmp1.S: implicated via orthology, IEA based on MMP1 (Hsa)
- mmp2.S: implicated via orthology, IEA based on MMP2 (Hsa)
- mmp9.2.L (matrix metallopeptidase 9 gene 2 L homeolog): implicated via orthology, IEA based on MMP9 (Hsa) | marker via orthology, IEA based on MMP9 (Hsa)
- mmp9.2.S: implicated via orthology, IEA based on MMP9 (Hsa) | marker via orthology, IEA based on MMP9 (Hsa)
- mmp9.S: marker via orthology, IEA based on MMP9 (Hsa) | implicated via orthology, IEA based on MMP9 (Hsa)
- mov10.L: implicated via orthology, IEA based on MOV10 (Hsa)
- mtr.L: implicated via orthology, IEA based on MTR (Hsa)
- mttp.2.S: implicated via orthology, IEA based on MTTP (Hsa)
- mttp.L: implicated via orthology, IEA based on MTTP (Hsa)
- mttp.S (microsomal triglyceride transfer protein, gene 1 S homeolog): implicated via orthology, IEA based on MTTP (Hsa)
- nos3.L: implicated via orthology, IEA based on NOS3 (Hsa)
- nphp3.L: implicated via orthology, IEA based on NPHP3 (Hsa)
- nppb.L: implicated via orthology, IEA based on NPPB (Hsa)
- nppb.S: implicated via orthology, IEA based on NPPB (Hsa)
- nppc.L (natriuretic peptide C L homeolog): implicated via orthology, IEA based on NPPC (Hsa) | marker via orthology, IEA based on NPPC (Hsa)
- nppc.S: marker via orthology, IEA based on NPPC (Hsa) | implicated via orthology, IEA based on NPPC (Hsa)
- npr3.L: implicated via orthology, IEA based on NPR3 (Hsa)
- npr3.S: implicated via orthology, IEA based on NPR3 (Hsa)
- npy.L: implicated via orthology, IEA based on NPY (Hsa)
- npy.S: implicated via orthology, IEA based on NPY (Hsa)
- nqo1.L: implicated via orthology, IEA based on NQO1 (Hsa)
- nr3c2.L: implicated via orthology, IEA based on NR3C2 (Hsa)
- nr3c2.S: implicated via orthology, IEA based on NR3C2 (Hsa)
- ntm.L: implicated via orthology, IEA based on NTM (Hsa)
- ntm.S: implicated via orthology, IEA based on NTM (Hsa)
- ogg1.L: implicated via orthology, IEA based on OGG1 (Hsa)
- pappa.L: marker via orthology, IEA based on PAPPA (Hsa)
- pappa.S: marker via orthology, IEA based on PAPPA (Hsa)
- pnmt.L: implicated via orthology, IEA based on PNMT (Hsa)
- pnmt.S: implicated via orthology, IEA based on PNMT (Hsa)
- prkcd.L: marker via orthology, IEA based on PRKCD (Hsa)
- prkcd.S: marker via orthology, IEA based on PRKCD (Hsa)
- prlhr.L: implicated via orthology, IEA based on PRLHR (Hsa)
- prlhr.S: implicated via orthology, IEA based on PRLHR (Hsa)
- ptgis.L: implicated via orthology, IEA based on PTGIS (Hsa)
- ptk2b.L: implicated via orthology, IEA based on PTK2B (Hsa)
- ptk2b.S: implicated via orthology, IEA based on PTK2B (Hsa)
- ramp2.L: implicated via orthology, IEA based on RAMP2 (Hsa) | marker via orthology, IEA based on RAMP2 (Hsa)
- ramp2.S: implicated via orthology, IEA based on RAMP2 (Hsa) | marker via orthology, IEA based on RAMP2 (Hsa)
- rasgrp3.L: implicated via orthology, IEA based on RASGRP3 (Hsa)
- rasgrp3.S: implicated via orthology, IEA based on RASGRP3 (Hsa)
- rbp4.L: marker via orthology, IEA based on RBP4 (Hsa)
- rbp4.S: marker via orthology, IEA based on RBP4 (Hsa)
- ren.S: implicated via orthology, IEA based on REN (Hsa)
- rnls.L: implicated via orthology, IEA based on RNLS (Hsa)
- serpina1.L: marker via orthology, IEA based on SERPINA1 (Hsa)
- serpina1.S: marker via orthology, IEA based on SERPINA1 (Hsa)
- serpine1.L (serpin peptidase inhibitor, clade E (nexin, plasminogen activator inhibitor type 1), member 1 L homeolog): marker via orthology, IEA based on SERPINE1 (Hsa)
- serpine1.S (serpin peptidase inhibitor, clade E (nexin, plasminogen activator inhibitor type 1), member 1 S homeolog): marker via orthology, IEA based on SERPINE1 (Hsa)
- serpinf2.L: marker via orthology, IEA based on SERPINF2 (Hsa)
- serpinf2.S: marker via orthology, IEA based on SERPINF2 (Hsa)
- sgk1.L: implicated via orthology, IEA based on SGK1 (Hsa)
- sgk1.S: implicated via orthology, IEA based on SGK1 (Hsa)
- slc6a2.S: implicated via orthology, IEA based on SLC6A2 (Hsa)
- slc8a1.L: implicated via orthology, IEA based on SLC8A1 (Hsa)
- slc8a1.S: implicated via orthology, IEA based on SLC8A1 (Hsa)
- sod1.L: marker via orthology, IEA based on SOD1 (Hsa)
- sod1.S: marker via orthology, IEA based on SOD1 (Hsa)
- sod2.L: implicated via orthology, IEA based on SOD2 (Hsa)
- sod2.S (superoxide dismutase 2 S homeolog): implicated via orthology, IEA based on SOD2 (Hsa)
- tf.L: marker via orthology, IEA based on TF (Hsa)
- tf.S (transferrin S homeolog): marker via orthology, IEA based on TF (Hsa)
- tgfb1.L: marker via orthology, IEA based on TGFB1 (Hsa)
- tgfb1.S: marker via orthology, IEA based on TGFB1 (Hsa)
- th.L: implicated via orthology, IEA based on TH (Hsa)
- th.S (tyrosine hydroxylase S homeolog): implicated via orthology, IEA based on TH (Hsa)
- tnf.L: implicated via orthology, IEA based on TNF (Hsa)
- tnf.S: implicated via orthology, IEA based on TNF (Hsa)
- tnfrsf11b.L: marker via orthology, IEA based on TNFRSF11B (Hsa)
- tnfrsf11b.S: marker via orthology, IEA based on TNFRSF11B (Hsa)
- trhr.L: implicated via orthology, IEA based on TRHR (Hsa)
- trhr.S: implicated via orthology, IEA based on TRHR (Hsa)
- ucp1.L: implicated via orthology, IEA based on UCP1 (Hsa)
- ucp1.S: implicated via orthology, IEA based on UCP1 (Hsa)
- ucp2.L (uncoupling protein 2 (mitochondrial, proton carrier) L homeolog): implicated via orthology, IEA based on UCP2 (Hsa)
- ucp2.S: implicated via orthology, IEA based on UCP2 (Hsa)
- uts2.L: marker via orthology, IEA based on UTS2 (Hsa)
- uts2.S: marker via orthology, IEA based on UTS2 (Hsa)
- vcam1.L: marker via orthology, IEA based on VCAM1 (Hsa)
- vcam1.S: marker via orthology, IEA based on VCAM1 (Hsa)
- vegfa.L: implicated via orthology, IEA based on VEGFA (Hsa)
- vegfa.S: implicated via orthology, IEA based on VEGFA (Hsa)
- vhl.L: implicated via orthology, IEA based on VHL (Hsa)
- vhl.S: implicated via orthology, IEA based on VHL (Hsa)
- wnk1.L: implicated via orthology, IEA based on WNK1 (Hsa)
- wnk1.S: implicated via orthology, IEA based on WNK1 (Hsa)
- wnk4.L: implicated via orthology, IEA based on WNK4 (Hsa)
- wnk4.S (WNK lysine deficient protein kinase 4 S homeolog): implicated via orthology, IEA based on WNK4 (Hsa)
- xdh.L (xanthine dehydrogenase L homeolog): implicated via orthology, IEA based on XDH (Hsa)
- xdh.S: implicated via orthology, IEA based on XDH (Hsa)
- xrcc1.L: implicated via orthology, IEA based on XRCC1 (Hsa)
- xrcc1.S: implicated via orthology, IEA based on XRCC1 (Hsa)
- xrcc3.L: implicated via orthology, IEA based on XRCC3 (Hsa)

Further genes annotated to more specific terms (294):
acsm3.L, acvr1.L, acvr1.S, acvr2b.L, acvr2b.S, acvrl1.L, acvrl1.S, adamts13.L, ahr.L, ahr.S, akr1c3.L, alb.L, alb.S, alox5.L, alox5.S, alox5ap.L, alox5ap.S, apex1.L, apex1.S, apln.L, apln.S, arid1a.L, arid1a.S, atp13a3.L, atp1b1.L,
atp1b1.S, atp2a2.L, atp2a2.S, atp2b1.L, atp2b1.S, atp2b3.L, atp2b3.S, atp5pf.L, atp5pf.S, birc5.L, birc5.S, birc5l.L, birc5l.S, bmpr1a.L, bmpr1a.S, bmpr1b.L, bmpr1b.S, bmpr2.L, bmpr2.S, c1qtnf7.L, c1qtnf7.S, calb1.L, calb1.S, capns1.L, cat.2.L,
cat.2.S, cat.3.L, cat.3.S, cat.L, cav1.L, cav1.S, ccn3.L, ccn3.S, cd28.L, cd28.S, cd40.L, cd40.S, cd40lg.L, cd40lg.S, cd86.L, cd86.S, cdh2.L, cdh2.S, col4a2.L, col4a2.S, cp.L, cps1.L, cps1.S, crebbp.L, crebbp.S,
csf3.L, csf3.S, ctnnd1.L, cubn.L, cyp24a1.L, cyp24a1.S, cyp27b1.L, cyp27b1.S, cyp2c8.2.L, cyp2c8.L, cyp2c8.S, cyp3a5.L, dab2ip.L, dab2ip.S, ddit3.L, ddit3.S, dhps.L, dhps.S, dohh.L, ebag9.L, ebag9.S, ednrb.L, ednrb.S, egfr.L, egfr.S,
egr1.L, egr1.S, eif2ak4.L, eif5a2.L, eif5a2.S, eng.L, eng.S, entpd1.L, entpd1.S, epas1.L, epas1.S, ephx1.L, ephx1.S, epo.L, epo.S, erap1.L, erap1.S, erbb2.L, erbb2.S, erg.L, erg.S, esr1.L, esr1.S, f2.L, f2.S,
f2r.L, f2r.S, f3.L, f3.S, f5.L, fabp4.L, fabp4.S, fas.S, faslg.L, faslg.S, fbxo32.L, fbxo32.S, fgf2.L, fgf2.S, fgfr2.L, fgfr2.S, flt1.L, flt1.S, foxf1.L, foxf1.S, gamt.L, gamt.S, gata2.L, gata2.S, gata6.L,
gata6.S, gatm.L, gatm.S, gc.S, gpx4.L, gpx4.S, grk4.L, grk4.S, gsn.L, gsn.S, gstp1.L, havcr1.L, hdac1.L, hdac1.S, hdac2.L, hdac2.S, hdac3.S, hdac4.L, hdac4.S, hdac5.L, hdac5.S, hnf1a.L, hnf1a.S, hpgd.L, hpgd.S,
hspa1a.L, hspa1a.S, htr1b.L, htr1b.S, il10.L, il10.S, il13ra1.L, il13ra1.S, il13ra2.L, il13ra2.S, iscu.L, iscu.S, itga5.L, itga5.S, itpr1.L, itpr1.S, itpr2.L, kcna5.L, kcna5.S, kiss1.S, lnpep.L, lnpep.S, map3k7.L, map3k7.S, mapk1.L,
mapk1.S, mfn1.L, mfn1.S, mfn2.L, mfn2.S, mhc1-uaa.L, mif.L, mthfr.L, mthfr.S, nampt.L, nampt.S, nos2.L, nos2.S, notch1.L, notch1.S, nppa.L, nppa.S, npr2.L, npr2.S, pdcd1.L, pdcd1.S, pdgfb.L, pdgfb.S, pecam1.L, pecam1.S,
phactr1.L, phactr1.S, proc.L, proc.S, ptger2.L, ptger2.S, ptgir.L, ptgir.S, ptk2.L, ptk2.S, ptpn1.L, ptpn1.S, ptpn2.L, ptpn2.S, rgs5.L, rgs5.S, robo1.L, robo1.S, robo4.L, robo4.S, ryr1.L, ryr1.S, ryr3.L, ryr3.S, sars2.L,
slc12a3.L, slc12a3l.L, slc12a3l.S, slc1a5.L, slc1a5.S, slc2a1.L, slc2a1.S, slc6a4.L, slc6a4.S, slc6a4l.L, slc6a4l.S, smad9.L, smad9.S, sms.L, stox1.L, stox1.S, tek.L, tek.S, tert.L, tgfbr1.L, tgfbr1.S, thpo.L, thpo.S, tnc.L, tnc.S,
tp53bp1.L, tp53bp1.S, trim63.L, trim63.S, trpc3.L, trpc3.S, trpc6.L, trpc6.S, trpv5.L, trpv6.L, twist1.L, twist1.S, vdr.L, vdr.S, vegfb.L, vim.2.L, vim.L, vim.S, vwf.L

Identifier: DOID:10763
Synonyms: high blood pressure; high blood pressures; HTN; hyperpiesia; vascular hypertensive disorder
Parent terms: is a artery disease
Child terms with annotated genes: malignant hypertension (2); essential hypertension (48); secondary hypertension (22); hypertensive retinopathy (4); pulmonary hypertension (201); Pregnancy-Induced Hypertension (153)
